Organism: Mus musculus
Source: Alliance of Genome Resources curated wild-type expression
Aspect: anatomical structure
Further genes annotated only to more specific terms: 403

Genes expressed here (7):
- Mir205 (microRNA 205): (TS26, knock-in reporter) PMID:24116130
- Cldn6 (claudin 6): (TS28, RT-PCR) PMID:18213590
- Kcnj15 (potassium inwardly-rectifying channel, subfamily J, member 15): (TS25, RNA in situ) PMID:10906485
- Col6a1 (collagen, type VI, alpha 1): (TS25, immunohistochemistry) PMID:12242711
- Epha5 (Eph receptor A5): (TS22, RNA in situ) PMID:9221918
- Hspg2 (perlecan (heparan sulfate proteoglycan 2)): (TS25, immunohistochemistry) PMID:12242711
- Bmp7 (bone morphogenetic protein 7): (TS25, knock-in reporter) PMID:19563471

Structure: eye gland
Identifier: EMAPA:35334
Parent terms: is a gland; part of eye
Child terms with annotated genes: Harderian gland (374); lacrimal gland (41); eye skin gland (7)
